PMC2912031__F4
Homo sapiens, Harmonizome dataset PFOCR Pathway Figure Associations 2024

Reciprocal inhibition mechanism by TGFB and IFNG (Pathway Figure Optical Character Recognition, )

Study: PMC2912031
Link: https://pfocr.wikipathways.org/figures/PMC2912031__F4.html
Set type: pathway
Association: protein-pathway associations extracted from figures in published literature
Measurement: association by literature curation

Genes (13):
IFNGR1, IFNGR2, JAK1, JAK2, PIAS1, SMAD2, SMAD3, SMAD4, SMAD7, SOCS1, STAT1, TGFBR1, TGFBR2
